# abnormal circulating alanine transaminase level

Organism: Mus musculus
Source: Mouse Genome Informatics, Mammalian Phenotype annotations of single-gene genotypes
Further genes annotated only to more specific terms: 473

aberrant concentration in the blood of the enzyme which transfers amino groups from l-alanine to 2-ketoglutarate, or the reverse (from l-glutamate to pyruvate); serum concentration is increased in viral hepatitis and myocardial infarction

Genes whose perturbation gives this phenotype (7):
- Abcb4 (ATP-binding cassette, sub-family B member 4): Abcb4<tm1Bor>/Abcb4<tm1Bor> PMID:8106172
- Dusp1 (dual specificity phosphatase 1): Dusp1<tm1Brv>/Dusp1<tm1Brv> PMID:16380513
- Egr1 (early growth response 1): Egr1<tm1Jmi>/Egr1<tm1Jmi> PMID:17916644; Egr1<tm1Jmi>/Egr1<tm1Jmi> PMID:15940638
- Irf1 (interferon regulatory factor 1): Irf1<tm1Mak>/Irf1<tm1Mak> PMID:16410367
- Pparg (peroxisome proliferator activated receptor gamma): Pparg<tm1Auw>/Pparg<tm1Auw> PMID:14603033
- Stat6 (signal transducer and activator of transcription 6): Stat6<tm1Gru>/Stat6<tm1Gru> PMID:12960353
- Trim24 (tripartite motif-containing 24): Trim24<mpc232H>/Trim24<mpc232H> PMID:27534441

Identifier: MP:0001573
Parent terms: is a abnormal circulating enzyme level
Child terms with annotated genes: increased circulating alanine transaminase level (393); decreased circulating alanine transaminase level (85)
